Lymphatic Diseases
Homo sapiens, DisGeNET, all sources

UMLS: C0024228
Class: Disease or Syndrome

Score 0.1 to 0.3 (1):
- LGMN (legumain)

Score below 0.1, mostly text-mined (7):
- GATA2 (GATA binding protein 2)
- IL10 (interleukin 10)
- IL12RB1 (interleukin 12 receptor subunit beta 1)
- NEB (nebulin)
- SLC7A5 (solute carrier family 7 member 5)
- TSPYL2 (TSPY like 2)
- CCBE1 (collagen and calcium binding EGF domains 1)
